spp
Homo sapiens, Harmonizome dataset GeneRIF Biological Term Annotations

Set type: biological term
Association: gene-biological term associations from literature-supported statements describing functions of genes
Measurement: association by literature curation

Genes (16):
SPPL3, RAB2A, TLR2, CFH, RELA, STAT1, SGPP2, C4B, SPPL2B, SPPL2A, SPPL2C, ITM2B, IL32, HM13, KCNJ18, ADAM10
